# gap junction channel activity (GO:0005243)

Organism: Caenorhabditis elegans
Source: WormEnrichr library Coexpression Predicted GO Molecular Function 2018
Set type: genes predicted for the term from their co-expression with genes already linked to it

Genes (141):
zfh-2, mps-2, inx-5, rgs-1, unc-73, dyf-18, ZC190.4, H10E21.5, hif-1, cnb-1, lgc-20, F43B10.1, acr-8, F21D12.3, seb-3, rrc-1, twf-2, gpa-7, cdk-14, unc-14, unc-82, unc-49, egl-15, sup-12, asd-2,
Y67D8C.9, unc-96, atgp-1, unc-36, soc-2, shk-1, ckr-2, pef-1, kin-36, tbc-16, shw-1, nhr-3, syd-1, M03C11.1, scpl-3, gar-2, gbb-1, cfi-1, ncx-4, gpa-17, lev-1, klp-3, avr-14, inx-1, rhgf-2,
ccch-1, ttx-1, inx-12, tmc-2, syd-9, sfrp-1, F26E4.3, jnk-1, tag-343, C09D4.1, ccb-1, unc-3, pitp-1, aptf-1, unc-2, cpna-5, nsy-4, gpcp-1, lgc-39, bbs-1, sad-1, ceh-22, F47G4.4, slo-1, mrp-1,
clhm-1, unc-86, gar-3, mdl-1, gid-2, dma-1, ceh-31, unc-18, marc-5, stn-1, egl-30, inx-10, unc-9, unc-43, egl-44, cmk-1, egl-19, ptp-3, B0198.3, daf-19, plc-1, kin-2, nhx-5, exc-7, tpa-1,
efn-2, pde-1, unc-115, ldb-1, unc-13, lgc-27, camt-1, pde-4, unc-10, cest-19, ric-19, ptb-1, cka-2, cest-16, abts-3, sem-4, unc-53, F10E7.9, snf-1, mapk-15, aat-5, shl-1, ttyh-1, aex-3, clip-1,
tax-6, dep-1, inx-6, saeg-1, inx-13, lin-18, fut-8, kin-29, unc-58, mec-2, unc-103, F11E6.8, lin-14, ceh-48, ptl-1, sup-9
